Disease: protein S deficiency
Species: Danio rerio
Database: Alliance of Genome Resources disease annotations
Description: A thrombophilia that is characterized by increased risk of developing abnormal blood clots.
Identifier: DOID:2451
Synonyms: hereditary thrombophilia due to protein S deficiency; protein S deficiencies; protein S deficiency disease
Parent terms: is a thrombophilia; is a blood protein disease
Child terms with annotated genes: autosomal dominant thrombophilia due to protein S deficiency (1); autosomal recessive thrombophilia due to protein S deficiency (1)
Evidence codes: IEA electronic annotation

Associated genes (2):
- pros1 (protein S): implicated via orthology, IEA based on PROS1 (Hsa)
- tfpia (tissue factor pathway inhibitor a): implicated via orthology, IEA based on TFPI (Hsa)
